Compounds and their targets, Probes & Drugs
Organism: Homo sapiens
Each line gives the genes, then the name.

RHODESAIN (covalent) -> PD136280
RHODESAIN (covalent) -> PD136282
RHODESAIN (covalent) -> PD136284
RHODESAIN (covalent) -> PD136286
RHODESAIN (covalent) -> PD136288
RHODESAIN (covalent) -> PD136290
RHODESAIN (covalent) -> PD136292
RHODESAIN (covalent) -> PD136294
RHODESAIN (covalent) -> PD136296
RHODESAIN (covalent) -> PD136298
RHODESAIN (covalent) -> PD136300
RHODESAIN (covalent) -> PD136302
RHODESAIN (covalent) -> PD136304
RHODESAIN (covalent) -> PD136306
RHODESAIN (covalent) -> PD136308
RHODESAIN (covalent) -> PD136310
RHODESAIN (covalent) -> PD136312
RHODESAIN (covalent) -> PD136314
RHODESAIN (covalent) -> PD136316
RHODESAIN (covalent) -> PD136318
RHODESAIN (covalent) -> PD136320
RHODESAIN (covalent) -> PD136322
RHODESAIN (covalent) -> PD136324
RHODESAIN (covalent) -> PD136326
RHODESAIN (covalent) -> PD136328
RHODESAIN (covalent) -> PD136330
RHODESAIN (covalent) -> PD136332
RHODESAIN (covalent) -> PD136334
RHODESAIN (covalent) -> PD136336
RHODESAIN (covalent) -> PD136338
RHODESAIN (covalent) -> PD136340
RHODESAIN (covalent) -> PD136342
RHODESAIN (covalent) -> PD136344
RHODESAIN (covalent) -> PD136346
RHODESAIN (covalent) -> PD136348
RHODESAIN (covalent) -> PD136350
RHODESAIN (covalent) -> PD136352
RHODESAIN (covalent) -> PD136354
RHODESAIN (covalent) -> PD136356
RHODESAIN (covalent) -> PD136358
